# resistance to chemicals: increased (caffeine)

Organism: Saccharomyces cerevisiae S288C
Source: Saccharomyces Genome Database phenotype annotations

Genes whose perturbation gives this phenotype (283):
- SAE2: null, systematic mutation set PMID:21179023
- MRPL22: null, homozygous diploid, competitive growth PMID:16738548
- MSM1 (methionine--tRNA ligase MSM1): null, homozygous diploid, competitive growth PMID:16738548
- EAF7: null, systematic mutation set PMID:21179023
- KSP1: null, systematic mutation set PMID:21179023
- GIS2: null, systematic mutation set PMID:21179023
- RTT106: null, systematic mutation set PMID:21179023
- MDM34: null, homozygous diploid, competitive growth PMID:16738548
- RSM7: null, homozygous diploid, competitive growth PMID:16738548
- SER2: null, systematic mutation set PMID:21179023
- SAP155: null, systematic mutation set PMID:21179023; null, classical genetics PMID:21360731
- REC104: null, systematic mutation set PMID:21179023
- TIF1: null, systematic mutation set PMID:21179023
- MRP2: null, homozygous diploid, competitive growth PMID:16738548
- GAT1: null, homozygous diploid PMID:20041210
- IRC19 (Irc19p): null, homozygous diploid, competitive growth PMID:16738548
- MMS2: null, systematic mutation set PMID:21179023
- MEF2: null, homozygous diploid, competitive growth PMID:16738548
- BUD2: null, systematic mutation set PMID:21179023
- RPL4A: null, homozygous diploid, competitive growth PMID:16738548
- HER2: null, homozygous diploid, competitive growth PMID:16738548
- PDR1: reduction of function, classical genetics PMID:41105141
- YNR014W: null, classical genetics PMID:21810245
- MSI1: null, systematic mutation set PMID:21179023
- SDS23: overexpression, classical genetics PMID:21360731
- DDC1: null, systematic mutation set PMID:21179023
- FPK1 (serine/threonine protein kinase FPK1): null, systematic mutation set PMID:21179023; null, classical genetics PMID:21810245
- NPR2: null, systematic mutation set PMID:21179023
- BYE1: null, systematic mutation set PMID:21179023
- SRB2: null, homozygous diploid, competitive growth PMID:16738548
- EUG1: null, homozygous diploid, competitive growth PMID:16738548
- FAR8: null, systematic mutation set PMID:21179023
- SLY41: null, systematic mutation set PMID:21179023
- SCD6 (Scd6p): null, systematic mutation set PMID:21179023
- SKY1: null, homozygous diploid, competitive growth PMID:16738548; reduction of function, systematic mutation set PMID:34663920
- IRC3 (double-stranded DNA-dependent ATPase): null, systematic mutation set PMID:21179023
- PET130 (Pet130p): null, homozygous diploid, competitive growth PMID:16738548
- YAL056C-A: null, homozygous diploid, competitive growth PMID:16738548
- MTG1 (putative GTPase MTG1): null, homozygous diploid, competitive growth PMID:16738548
- BEM1: null, systematic mutation set PMID:21179023
- PFK1: null, classical genetics PMID:11221662; unspecified, classical genetics PMID:11221662
- MRX14: null, homozygous diploid, competitive growth PMID:16738548
- IRR1: unspecified, heterozygous diploid PMID:17229992
- CAP2: null, systematic mutation set PMID:21179023
- RPL8B: null, homozygous diploid, competitive growth PMID:16738548
- TPM2: null, systematic mutation set PMID:21179023
- GTF1: null, homozygous diploid, competitive growth PMID:16738548
- FUS3: null, systematic mutation set PMID:21179023
- SDS24: overexpression, classical genetics PMID:21360731
- YDR114C: null, homozygous diploid, competitive growth PMID:16738548
- PSK2: null, systematic mutation set PMID:21179023
- CKI1: null, systematic mutation set PMID:21179023
- HTA1: null, systematic mutation set PMID:21179023
- MBP1: null, homozygous diploid, competitive growth PMID:16738548; null, homozygous diploid PMID:20041210
- RPL34A: null, homozygous diploid, competitive growth PMID:16738548
- IST3: null, homozygous diploid, competitive growth PMID:16738548
- TPS2: null, systematic mutation set PMID:21179023
- YPL062W: null, homozygous diploid, competitive growth PMID:16738548
- SPT2: null, systematic mutation set PMID:21179023
- RIM101: null, systematic mutation set PMID:21179023
- HTD2: null, homozygous diploid, competitive growth PMID:16738548
- RML2: null, homozygous diploid, competitive growth PMID:16738548
- NUP170: null, systematic mutation set PMID:21179023
- PIF1: null, homozygous diploid, competitive growth PMID:16738548
- UPF3 (Upf3p): null, systematic mutation set PMID:21179023
- MRPL9 (mitochondrial 54S ribosomal protein uL3m MRPL9): null, homozygous diploid, competitive growth PMID:16738548
- ALB1: null, systematic mutation set PMID:21179023
- STP4 (Stp4p): null, systematic mutation set PMID:21179023
- CHL1: null, systematic mutation set PMID:21179023
- HST4: null, systematic mutation set PMID:21179023
- HSE1: overexpression, classical genetics PMID:21360731
- MKS1: unspecified, classical genetics PMID:9335584
- SRP40: null, homozygous diploid, competitive growth PMID:16738548; null, systematic mutation set PMID:21179023
- SWI4: null, homozygous diploid, competitive growth PMID:16738548; null, systematic mutation set PMID:21179023
- IES2: null, homozygous diploid, competitive growth PMID:16738548; null, systematic mutation set PMID:21179023
- SSO2: null, systematic mutation set PMID:21179023
- GLN3: null, homozygous diploid, competitive growth PMID:16738548; null, homozygous diploid PMID:20041210
- RPL11B: null, homozygous diploid, competitive growth PMID:16738548
- YIL067C (uncharacterized protein): null, homozygous diploid, competitive growth PMID:16738548
- UBR1: null, systematic mutation set PMID:21179023
- PET112: null, homozygous diploid, competitive growth PMID:16738548
- RPL35B: null, homozygous diploid, competitive growth PMID:16738548
- ECM21: null, systematic mutation set PMID:21179023
- RSM19: null, homozygous diploid, competitive growth PMID:16738548
- ENT2: null, systematic mutation set PMID:21179023
- RPL17A: gain of function, large-scale survey, mutant allele is a precise deletion of the intron PMID:22000012
- RAD9: null, systematic mutation set PMID:21179023
- ELG1: null, systematic mutation set PMID:21179023
- SNU66: null, systematic mutation set PMID:21179023
- TFS1: null, classical genetics PMID:15229224
- MRPL28: null, homozygous diploid, competitive growth PMID:16738548
- HHT2: null, systematic mutation set PMID:21179023
- BUD21: null, homozygous diploid, competitive growth PMID:16738548; null, systematic mutation set PMID:21179023
- JJJ1: null, homozygous diploid, competitive growth PMID:16738548
- AEP2: null, homozygous diploid, competitive growth PMID:16738548
- YME1 (i-AAA protease YME1): null, homozygous diploid, competitive growth PMID:16738548
- YML009W-B: null, homozygous diploid, competitive growth PMID:16738548
- NAM7: null, systematic mutation set PMID:21179023
- HCM1: null, systematic mutation set PMID:21179023
- TCB3: null, systematic mutation set PMID:21179023
- SRS2: null, homozygous diploid, competitive growth PMID:16738548
- YOR200W: null, homozygous diploid, competitive growth PMID:16738548
- AIM4 (Aim4p): null, systematic mutation set PMID:21179023
- RPL36A: null, homozygous diploid, competitive growth PMID:16738548
- MRH4: null, homozygous diploid, competitive growth PMID:16738548
- TIM13: null, systematic mutation set PMID:21179023
- RPN13: null, systematic mutation set PMID:21179023
- MRPL7: null, homozygous diploid, competitive growth PMID:16738548
- MCM22 (Mcm22p): null, systematic mutation set PMID:21179023
- TPK3: null, systematic mutation set PMID:21179023
- OMA1: null, classical genetics PMID:27325672
- ABF2: null, homozygous diploid, competitive growth PMID:16738548
- ESC1: null, homozygous diploid, competitive growth PMID:16738548
- MRPL31: null, homozygous diploid, competitive growth PMID:16738548
- SGS1: null, homozygous diploid, competitive growth PMID:16738548
- NUP188: null, systematic mutation set PMID:21179023
- ERG6: reduction of function, systematic mutation set PMID:34663920
- PDC1 (indolepyruvate decarboxylase 1): null, systematic mutation set PMID:21179023
- MSN1: unspecified, classical genetics PMID:9335584
- OSH6: null, classical genetics PMID:22622083
- RRD2: null, classical genetics PMID:10660069
- SPT8: null, systematic mutation set PMID:21179023
- PTC1: null, systematic mutation set PMID:21179023
- EMC5: null, systematic mutation set PMID:21179023
- DAL81: null, homozygous diploid, competitive growth PMID:16738548; null, systematic mutation set PMID:21179023
- ERV46 (retrograde cargo receptor ERV46): null, systematic mutation set PMID:21179023
- LPD1: null, homozygous diploid, competitive growth PMID:16738548
- YNL226W: null, homozygous diploid, competitive growth PMID:16738548
- PET54: null, homozygous diploid, competitive growth PMID:16738548
- MRPS28: null, homozygous diploid, competitive growth PMID:16738548
- FYV7: null, homozygous diploid, competitive growth PMID:16738548
- RAS2: null, systematic mutation set PMID:21179023
- ASM4: null, systematic mutation set PMID:21179023
- MMS22: null, systematic mutation set PMID:21179023
- DOT1: null, systematic mutation set PMID:21179023
- UGP1: reduction of function, classical genetics PMID:17531808
- PTP3: null, systematic mutation set PMID:21179023
- SIT4: null, classical genetics PMID:21360731; reduction of function, systematic mutation set PMID:34663920
- AFG3 (AAA family ATPase AFG3): null, homozygous diploid, competitive growth PMID:16738548
- IRC21 (Irc21p): null, homozygous diploid, competitive growth PMID:16738548
- CCM1: null, homozygous diploid, competitive growth PMID:16738548
- NOP12: null, systematic mutation set PMID:21179023
- GEP4: null, homozygous diploid, competitive growth PMID:16738548
- LAF1 (Laf1p): null, systematic mutation set PMID:21179023
- YDL068W: null, homozygous diploid, competitive growth PMID:16738548
- SSK2: unspecified, classical genetics PMID:9335584
- MTM1: null, homozygous diploid, competitive growth PMID:16738548
- PRC1: null, classical genetics PMID:15229224
- PPT2: null, homozygous diploid, competitive growth PMID:16738548
- GET3: null, systematic mutation set PMID:21179023
- FAR3: null, systematic mutation set PMID:21179023
- SEC22: null, systematic mutation set PMID:21179023
- AIR2: null, systematic mutation set PMID:21179023
- TEL1: null, systematic mutation set PMID:21179023
- STV1: null, systematic mutation set PMID:21179023
- RRG9: null, homozygous diploid, competitive growth PMID:16738548
- MET22: null, homozygous diploid, competitive growth PMID:16738548
- PAT1: null, systematic mutation set PMID:21179023
- RTR1: null, homozygous diploid, competitive growth PMID:16738548; null, systematic mutation set PMID:21179023
- SIN4: null, systematic mutation set PMID:21179023
- MRPL16: null, homozygous diploid, competitive growth PMID:16738548
- BCK2 (Bck2p): null, systematic mutation set PMID:21179023
- RPS30A: null, homozygous diploid, competitive growth PMID:16738548
- ELO2: null, systematic mutation set PMID:21179023
- YKU70: null, systematic mutation set PMID:21179023
- LHP1: null, systematic mutation set PMID:21179023
- DOA1: null, systematic mutation set PMID:21179023
- AEP3: null, homozygous diploid, competitive growth PMID:16738548
- RPL37B: null, homozygous diploid, competitive growth PMID:16738548
- AIM10: null, homozygous diploid, competitive growth PMID:16738548
- RPS29A: null, homozygous diploid, competitive growth PMID:16738548
- APC9: null, systematic mutation set PMID:21179023
- RLF2: null, systematic mutation set PMID:21179023
- RRG7: null, homozygous diploid, competitive growth PMID:16738548
- MST1 (threonine--tRNA ligase MST1): null, homozygous diploid, competitive growth PMID:16738548
- OST3 (dolichyl-diphosphooligosaccharide--protein glycotransferase OST3): null, systematic mutation set PMID:21179023
- PSY3: null, systematic mutation set PMID:21179023
- RPL9A: null, homozygous diploid, competitive growth PMID:16738548
- UBR2: null, systematic mutation set PMID:21179023
- GEP3 (Gep3p): null, homozygous diploid, competitive growth PMID:16738548
- CPR6: null, systematic mutation set PMID:21179023
- KRE1: null, systematic mutation set PMID:21179023
- THI6: null, systematic mutation set PMID:21179023
- IES5: null, systematic mutation set PMID:21179023
- SDC1: null, systematic mutation set PMID:21179023
- PTP2: null, systematic mutation set PMID:21179023
- AIM34: null, systematic mutation set PMID:21179023
- HXK2 (hexokinase 2): null, systematic mutation set PMID:21179023
- ALD6: null, homozygous diploid, competitive growth PMID:16738548
- RAD17: null, systematic mutation set PMID:21179023
- RTS3: overexpression, classical genetics PMID:21360731
- SLM3: null, systematic mutation set PMID:21179023
- BUD8: unspecified, classical genetics PMID:9335584
- PTP1: null, systematic mutation set PMID:21179023
- RRP8: null, systematic mutation set PMID:21179023
- RTT102: null, systematic mutation set PMID:21179023
- CEM1: null, homozygous diploid, competitive growth PMID:16738548
- ATG32: unspecified, classical genetics PMID:9335584
- MUB1: null, systematic mutation set PMID:21179023
- IML3: null, systematic mutation set PMID:21179023
- MRP1: null, homozygous diploid, competitive growth PMID:16738548
- IES1 (Ies1p): null, systematic mutation set PMID:21179023
- TEX1: null, systematic mutation set PMID:21179023
- STE24: null, systematic mutation set PMID:21179023
- COX6: null, homozygous diploid, competitive growth PMID:16738548
- ENV11: null, systematic mutation set PMID:21179023
- ATG21: null, systematic mutation set PMID:21179023
- GAL4: null, systematic mutation set PMID:21179023
- VID22: null, systematic mutation set PMID:21179023
- ELF1: null, systematic mutation set PMID:21179023
- MFT1: null, systematic mutation set PMID:21179023
- PET309: null, homozygous diploid, competitive growth PMID:16738548
- AIM29: null, homozygous diploid, competitive growth PMID:16738548
- BIM1: null, homozygous diploid, competitive growth PMID:16738548
- MMS1: null, systematic mutation set PMID:21179023
- CCS1 (copper chaperone CCS1): null, homozygous diploid, competitive growth PMID:16738548; null, systematic mutation set PMID:21179023
- MDM35: null, homozygous diploid, competitive growth PMID:16738548; null, systematic mutation set PMID:21179023
- IRA2: null, systematic mutation set PMID:21179023
- CLB1: null, systematic mutation set PMID:21179023
- ATP7: null, homozygous diploid, competitive growth PMID:16738548
- MAD1: null, systematic mutation set PMID:21179023
- SLM5 (asparagine--tRNA ligase SLM5): null, homozygous diploid, competitive growth PMID:16738548
- SSK1: null, systematic mutation set PMID:21179023
- TSA1: null, systematic mutation set PMID:21179023
- PUB1: null, systematic mutation set PMID:21179023
- RRD1: null, classical genetics PMID:10660069; null, homozygous diploid, competitive growth PMID:16738548; null, systematic mutation set PMID:21179023
- YNL109W: null, homozygous diploid, competitive growth PMID:16738548
- MIG3 (Mig3p): null, homozygous diploid, competitive growth PMID:16738548
- HMI1: null, homozygous diploid, competitive growth PMID:16738548
- CIN1: null, systematic mutation set PMID:21179023
- BEM4: null, systematic mutation set PMID:21179023
- PMT1 (dolichyl-phosphate-mannose-protein mannosyltransferase PMT1): null, systematic mutation set PMID:21179023
- LCB3: null, systematic mutation set PMID:21179023
- TOF1: null, systematic mutation set PMID:21179023
- SPT21: null, systematic mutation set PMID:21179023
- SAP30: null, systematic mutation set PMID:21179023
- RPP2A: null, homozygous diploid, competitive growth PMID:16738548
- TIM18: null, systematic mutation set PMID:21179023
- SNF11 (Snf11p): null, systematic mutation set PMID:21179023
- MEF1: null, homozygous diploid, competitive growth PMID:16738548
- PPH21: null, systematic mutation set PMID:21179023
- CLB4: null, systematic mutation set PMID:21179023
- MSW1: null, homozygous diploid, competitive growth PMID:16738548
- MRM1: null, homozygous diploid, competitive growth PMID:16738548
- ISR1: null, homozygous diploid, competitive growth PMID:16738548
- IMG2: null, homozygous diploid, competitive growth PMID:16738548
- RTC6: null, homozygous diploid, competitive growth PMID:16738548
- TSR2: null, systematic mutation set PMID:21179023
- TOS1: null, homozygous diploid, competitive growth PMID:16738548
- TIF4632: null, systematic mutation set PMID:21179023
- PCT1 (choline-phosphate cytidylyltransferase): null, systematic mutation set PMID:21179023
- RAD26: null, systematic mutation set PMID:21179023
- SUM1: null, systematic mutation set PMID:21179023
- CLN1: null, systematic mutation set PMID:21179023
- DPL1: null, systematic mutation set PMID:21179023
- PMT3: null, systematic mutation set PMID:21179023
- ASH1: null, systematic mutation set PMID:21179023
- SAP185: null, systematic mutation set PMID:21179023
- YMR193C-A: null, homozygous diploid, competitive growth PMID:16738548
- MUD1: null, systematic mutation set PMID:21179023
- DCC1: null, homozygous diploid, competitive growth PMID:16738548
- CTF18: null, systematic mutation set PMID:21179023
- CSM3: null, systematic mutation set PMID:21179023
- REI1: null, homozygous diploid, competitive growth PMID:16738548
- PSP2: null, systematic mutation set PMID:21179023
- SCS2: null, systematic mutation set PMID:21179023
- DSS1: null, homozygous diploid, competitive growth PMID:16738548
- HSM3: null, systematic mutation set PMID:21179023
- SIP1: null, systematic mutation set PMID:21179023
- NPR1: null, systematic mutation set PMID:21179023
- ERV25: null, systematic mutation set PMID:21179023
- NMD2: null, homozygous diploid, competitive growth PMID:16738548; null, systematic mutation set PMID:21179023
- RPL16A: null, homozygous diploid, competitive growth PMID:16738548
- PRK1: null, systematic mutation set PMID:21179023
- RAD24: null, systematic mutation set PMID:21179023
- MRP21: null, homozygous diploid, competitive growth PMID:16738548
- YIL060W: null, homozygous diploid, competitive growth PMID:16738548
- UPS1: null, homozygous diploid, competitive growth PMID:16738548
- SLT2: null, systematic mutation set PMID:21179023
- ATP11: null, homozygous diploid, competitive growth PMID:16738548
- MGM101 (Mgm101p): null, homozygous diploid, competitive growth PMID:16738548
- YNL184C: null, homozygous diploid, competitive growth PMID:16738548
- RHO5: null, classical genetics PMID:12118069

Parent terms: is a resistance to chemicals: increased
